catabolic process
Caenorhabditis elegans, Gene Ontology annotations

A cellular process consisting of the biochemical pathways by which a living organism breaks down substances. This includes the breakdown of carbon compounds with the liberation of energy for use by the cell or organism.

Identifier: GO:0009056
Synonyms: breakdown of chemical; breakdown of molecule; breakdown of substance; catabolism; cellular breakdown; cellular catabolism
Parent terms: is a metabolic process
Child terms with annotated genes: acetylcholine catabolic process (2); autophagy (90); macromolecule catabolic process (530); amino acid catabolic process (65); nucleoside triphosphate catabolic process (1); deoxyribonucleotide catabolic process (2); lipid catabolic process (147); carbohydrate catabolic process (50); phenol-containing compound catabolic process (2); collagen catabolic process (7); nucleobase-containing compound catabolic process (191); modified amino acid catabolic process (11); indole-containing compound catabolic process (8); pteridine-containing compound catabolic process (1); hydrogen peroxide catabolic process (5); peptide catabolic process (15); sulfur compound catabolic process (14); small molecule catabolic process (178); nucleobase catabolic process (7); aldehyde catabolic process (9); organophosphate catabolic process (55); imidazole-containing compound catabolic process (4); purine-containing compound catabolic process (39); pyridine-containing compound catabolic process (21); pyrimidine-containing compound catabolic process (14); hydrocarbon catabolic process (3); carbohydrate derivative catabolic process (94); primary amino compound catabolic process (1)
Aspect: biological process
Further genes annotated only to more specific terms: 933
Evidence codes: IDA direct assay

Genes annotated directly (1):
- ges-1 (Gut esterase 1): involved in, IDA PMID:2379823
